Organism: Homo sapiens
Source: KEA3, PIPs library
Content: binding partners predicted by PIPs

Interacting proteins (63):
KAT5, BLNK, CRKL, PLCG1, LYN, PRKCA, GRAP2, ITK, GRB2, SMARCA5, EFNA5, SOCS3, TYK2, SLA2, PTK7, NTRK2, YES1, BTK, LCK, FLT4, H2AX, INSL3, SRC, JAK1, FRK,
PTK2, TXK, SH2D2A, WIPF1, NCK1, HIRA, SH2B3, VAV1, TESK1, TEC, WAS, CSK, STAT3, SH3BP2, EFNB1, FER, SHC2, ABL1, SHC4, SYK, JAK2, STAT5A, PIK3R2, SLA, PTK6,
RASA1, BMX, ZAP70, EFNB2, FGR, HCK, PTPN6, FYN, PTK2B, KAT2B, STAT6, NCK2, KLK3

Kinase: ABL2 (ABL proto-oncogene 2, non-receptor tyrosine kinase)
